Organism: Homo sapiens
Source: ChEA3 tissue library, colon
Content: genes co-expressed with the factor in samples of this tissue

Co-expressed genes (300):
ENGASE, RABL6, PFKL, ZNF703, ESRRA, GTPBP6, CTBP1, ZNF768, ARHGEF10L, BTBD2, RUSF1, CAPN15, STK11, LLGL2, VPS51, RHOT2, MGAT4B, TMEM129, EMC10, GAK, ABR, SDF4, DUS1L, HACL2, NAXD,
TMEM259, DGKQ, ZNF219, EPHB2, KIAA2013, RALY, ZDHHC7, FASTK, WNK2, REXO1, RBM10, MINK1, AKAP1, NR2F6, PLXNB1, ST14, TRPM4, MT-CO3, HIGD2A, GAS6, KCNQ1, ERBB2, D2HGDH, PPP1R37, UPF1,
NRARP, MAZ, INPPL1, DAZAP1, CAMSAP3, CLUH, FCSK, TLE2, NECTIN1, ARHGEF16, IHH, SLC38A10, RETREG2, FBXW5, TRAF4, PIGQ, ARF5, C1orf159, ZMIZ2, STARD10, SCRIB, PACS2, TMEM250, ADCY6, ALKBH7,
IDH3B, PLEKHA6, CEP170B, RPL18, DAB2IP, SLC66A2, CENPB, NELFB, GSTK1, MMP15, MLLT6, SELENOO, RAB40C, TSC2, DNPEP, DDR1, JTB, DAGLA, ATP2C2, TMEM63A, SLC25A6, PGAP3, AKT1, LGALS3BP, SMG5,
THRA, CLDN3, SNRNP70, GGT7, KAT2A, NPDC1, LRP5, NBL1, PPP1R1B, CAPN1, PPP6R2, ANAPC2, P4HTM, SEPHS2, CORO1B, SLC12A7, MOGS, KIFC2, CC2D1A, CDHR1, ACADS, RASSF7, SSU72, ECI1, TBC1D9B,
VPS4A, AMN, PGAP6, IVD, CPSF1, POLG, MARCKSL1, MT-CYB, MT-ND1, IDH2, HSF4, USP19, NHSL3, HOXB5, EPHB3, SACK1E, CH507-9B2.3, AKR7A2, TPCN1, AKAP17A, GNB2, STRN4, MTCH1, ANKRD9, DGCR2,
GPAA1, COX4I1, CDX1, LRFN4, GIGYF1, ANO9, COQ8A, SRC, IRF2BP1, RAPGEFL1, ARRDC1, ADAP1, MAST2, CRACR2B, MAN2C1, OGFOD3, TNRC18, ZNF513, MAP2K2, HOXB9, MT-CO1, NAPRT, HOXA5, MAPK13, EPHA10,
RCCD1, PRDX5, SLC33A2, CDCA7, WNK4, MIGA2, RBM15B, SLC25A1, RPL8, KMT2B, ARFGAP2, APH1A, RXRB, GBA2, EME2, LTBP4, ARHGAP44, ATG4B, PTGES2, MBD3, MT-CO2, PHETA1, NUMA1, ATP13A1, SHROOM1,
GRAMD4, BDH1, FAM120A, PYGO2, MZF1, MIB2, TMEM94, PNKP, ACADVL, PXMP2, RPL23AP42, TNK1, CANT1, HOOK2, ZNF598, ULK3, IRF2BP2, PSKH1, NOP53, FZR1, METTL25B, EDF1, FBRSL1, ATF6B, FN3KRP,
GUSB, MYO1C, SAMD1, ITPA, FAAP100, PPP2R1A, ESRP2, PAK4, PREP, NOXA1, PPP1R26, FBXL14, MACROH2A1, FLII, VPS26B, TLE1, SEMA4G, USP21, UCKL1, TPRN, DTX4, MPND, EDC4, ABHD12, INF2,
HADH, CDC42BPG, DNM2, SLC39A5, HNRNPA0, CIRBP, ZFTRAF1, PILRB, MCRS1, VPS28, BAG6, RPS14, MLXIP, SREBF2, AP2A2, RNPEP, SDC1, SYNGR2, RPL30, CAPN5, HSD11B2, RFLNA, RP11-231C14.4, AXIN1, MAMDC4,
ATP2A3, GNA11, BSPRY, HDHD5, MUM1, PTPRF, FASTKD4, RPS2P5, ACVR1B, QTRT1, CISD3, PGRMC1, NCLN, EIF2B5, BRD1, RAB15, U2AF2, EFNB1, TST, CTBP2, FBXL8, ACAP3, SPACA4, ZNF524, RPL27

Transcription factor: REPIN1 (replication initiator 1)
